microRNA set: regulation of short-term neuronal synaptic plasticity
Species: Homo sapiens
Database: miEAA, miRPathDB GO Biological process mature

microRNAs (1):
- hsa-miR-663a
